Checkpoint Rad complex
Homo sapiens, Harmonizome dataset CORUM Protein Complexes

Link: http://mips.helmholtz-muenchen.de/genre/proj/corum/complexdetails.html?id=268
Set type: protein complex
Association: protein-protein complex associations from curated complexes
Measurement: association by literature curation

Genes (8):
HUS1, RAD1, RAD17, RAD9A, RFC2, RFC3, RFC4, RFC5
